# Vanoxerine

Organism: Homo sapiens
Source: DSigDB
Evidence: PubChem bioassay activity

Targets (13):
- STK33 (serine/threonine kinase 33)
- TP53 (tumor protein p53): Potency 19.9526 uM; Potency 31.6228 uM
- HTT (huntingtin): Potency 25.1189 uM
- THPO (thrombopoietin): Potency 10.0 uM
- CYP2C9 (cytochrome P450 family 2 subfamily C member 9): Potency 19.9526 uM
- CYP2C19 (cytochrome P450 family 2 subfamily C member 19): Potency 25.1189 uM
- TDP1 (tyrosyl-DNA phosphodiesterase 1): Potency 5.9569 uM; Potency 6.6838 uM
- CYP1A2 (cytochrome P450 family 1 subfamily A member 2)
- CBX1 (chromobox 1): Potency 39.8107 uM
- CYP2D6 (cytochrome P450 family 2 subfamily D member 6 (gene/pseudogene)): Potency 0.631 uM; Potency 1.9953 uM; Potency 3.1623 uM
- ATXN2 (ataxin 2): Potency 19.9526 uM; Potency 22.3872 uM
- MTOR (mechanistic target of rapamycin kinase): Potency 18.4927 uM
- ATAD5 (ATPase family AAA domain containing 5): Potency 23.0999 uM
